# FOXP1 (forkhead box P1) (part 2 of 8)

Organism: Homo sapiens
Source: GTRD 20.06
Method: at least one ChIP-seq meta-cluster of the factor in the promoter, -1000 to +100 bp from the transcription start site

Bound genes, continued:
ASXL2, ASXL3, ATAD1, ATAD2, ATAD2B, ATAD3A, ATAD3B, ATAD3C, ATAD5, ATAT1, ATE1, ATF1, ATF2, ATF3, ATF4, ATF5, ATF6, ATF6-DT, ATF6B, ATF7, ATF7-NPFF, ATF7IP, ATF7IP2, ATG10, ATG101,
ATG12, ATG13, ATG14, ATG16L1, ATG16L2, ATG2A, ATG3, ATG4A, ATG4B, ATG4C, ATG4D, ATG5, ATG7, ATG9A, ATG9B, ATIC, ATL1, ATL2, ATL3, ATM, ATMIN, ATN1, ATOH8, ATOSA, ATOSB,
ATOX1, ATP10B, ATP10D, ATP11A, ATP11B, ATP11C, ATP12A, ATP13A1, ATP13A2, ATP13A3, ATP13A4, ATP1A1, ATP1A1-AS1, ATP1A4, ATP1B1, ATP1B3, ATP23, ATP2A2, ATP2A3, ATP2B1, ATP2B1-AS1, ATP2B4, ATP2C1, ATP2C2, ATP5F1A,
ATP5F1B, ATP5F1C, ATP5F1D, ATP5F1E, ATP5IF1, ATP5MC1, ATP5MC2, ATP5MC3, ATP5ME, ATP5MF, ATP5MF-PTCD1, ATP5MG, ATP5MGP3, ATP5MJ, ATP5MK, ATP5PB, ATP5PD, ATP5PF, ATP5PO, ATP6AP1, ATP6AP1-DT, ATP6V0A1, ATP6V0A2, ATP6V0A4, ATP6V0B,
ATP6V0C, ATP6V0CP3, ATP6V0D1, ATP6V0D1-DT, ATP6V0D2, ATP6V0E1, ATP6V0E1P1, ATP6V0E2, ATP6V0E2-AS1, ATP6V1A, ATP6V1B1, ATP6V1B1-AS1, ATP6V1B2, ATP6V1C1, ATP6V1D, ATP6V1E1, ATP6V1E2, ATP6V1F, ATP6V1G1, ATP6V1G1P2, ATP6V1G2, ATP6V1G2-DDX39B, ATP6V1H, ATP7A, ATP7B,
ATP8A1, ATP8B1-AS1, ATP8B2, ATP8B3, ATP8B4, ATP8B5P, ATP9B, ATPAF1, ATPAF2, ATPSCKMT, ATR, ATRAID, ATRN, ATRX, ATXN1, ATXN10, ATXN1L, ATXN2, ATXN2-AS, ATXN2L, ATXN3, ATXN7, ATXN7L1, ATXN7L2, ATXN7L3,
ATXN7L3B, AUH, AUNIP, AUP1, AURKA, AURKAIP1, AURKB, AURKC, AUTS2, AVL9, AVPI1, AVPR2, AXDND1, AXIN1, AXIN2, AXL, AZGP1, AZGP1P1, AZGP1P2, AZI2, AZIN1, B2M, B3GALNT2, B3GALT4, B3GALT6,
B3GALT9, B3GAT3, B3GLCT, B3GNT2, B3GNT4, B3GNT5, B3GNT7, B4GALNT1, B4GALNT3, B4GALT1, B4GALT1-AS1, B4GALT2, B4GALT3, B4GALT4, B4GALT5, B4GALT6, B4GALT7, B4GAT1, B4GAT1-DT, B9D1, B9D2, BAALC, BABAM1, BABAM2, BACC1,
BACE1, BACE2, BACH1-IT1, BACH2, BAD, BAG1, BAG2, BAG3, BAG4, BAG5, BAG6, BAHCC1, BAHD1, BAIAP2, BAIAP2-DT, BAIAP2L1, BAIAP2L2, BAIAP3, BAK1, BAMBI, BANF1, BANK1, BANP, BAP1, BARD1,
BARHL1, BARX2, BASP1, BASP1-AS1, BATF, BATF2, BATF3, BAX, BAZ1A, BAZ1A-AS1, BAZ1B, BAZ2A, BAZ2B, BBC3, BBIP1, BBLN, BBOF1, BBOX1, BBS1, BBS10, BBS12, BBS2, BBS4, BBS5, BBS7,
BBS7-DT, BBS9, BBX, BCAM, BCAN, BCAN-AS2, BCAP29, BCAP31, BCAR1, BCAR3, BCAS1, BCAS2, BCAS3, BCAS4, BCAT1, BCAT2, BCCIP, BCDIN3D, BCDIN3D-AS1, BCHE, BCKDHA, BCKDHB, BCKDK, BCL10, BCL11A,
BCL2, BCL2A1, BCL2L1, BCL2L1-AS1, BCL2L11, BCL2L12, BCL2L13, BCL2L14, BCL2L2, BCL2L2-PABPN1, BCL3, BCL6, BCL6B, BCL7A, BCL7B, BCL7C, BCL9, BCL9L, BCLAF1, BCO2, BCOR, BCORL1, BCRP2, BCS1L, BCYRN1,
BDH1, BDH2, BDKRB1, BDP1, BEAN1, BECN1, BEGAIN, BEND3, BEND5, BEND6, BEND7, BEST1, BEST3, BET1, BET1L, BEX2, BEX3, BEX4, BFAR, BFSP1, BFSP2, BGN, BHLHA15, BHLHE22-AS1, BHLHE40,
BHLHE40-AS1, BHLHE41, BICC1, BICD1, BICD2, BICDL1, BICDL2, BICRA, BICRA-AS2, BICRAL, BID, BIK, BIN1, BIN2, BIN3, BIRC2, BIRC3, BIRC5, BIRC6, BIRC6-AS2, BIRC7, BISPR, BIVM, BKGD, BLCAP,
BLK, BLM, BLMH, BLNK, BLOC1S1, BLOC1S2, BLOC1S3, BLOC1S4, BLOC1S5, BLOC1S5-TXNDC5, BLOC1S6, BLTP1, BLTP2, BLTP3A, BLTP3B, BLTP3B-DT, BLVRA, BLVRB, BLZF1, BMAL1, BMERB1, BMF, BMI1, BMP1, BMP2K,
BMP2K-DT, BMP4, BMP7, BMPR1A, BMPR1B, BMS1, BMS1P1, BMS1P4, BMS1P4-AGAP5, BMX, BNC1, BNC2, BNIP1, BNIP2, BNIP3, BNIP3L, BNIP3P39, BNIP3P8, BOC, BOD1, BOD1L1, BOLA1, BOLA3, BOLA3-DT, BOLL,
BOP1, BORA, BORCS5, BORCS7, BORCS8, BPESC1, BPGM, BPHL, BPIFB1, BPIFB2, BPIFB4, BPNT1, BPNT2, BPTF, BRAF, BRAP, BRAT1, BRCA1, BRCA2, BRCC3, BRD10, BRD2, BRD3, BRD3OS, BRD7,
BRD8, BRD9, BRD9P1, BRF1, BRF2, BRI3, BRI3BP, BRINP2, BRIP1, BRIX1, BRK1, BRME1, BRMS1, BRMS1L, BROX, BRPF1, BRPF3, BRSK1, BRSK2, BRWD1, BRWD3, BSCL2, BSDC1, BSG, BSN,
BSN-DT, BST1, BST2, BSX, BTAF1, BTBD1, BTBD10, BTBD16, BTBD18, BTBD19, BTBD3, BTBD7, BTBD8, BTC, BTD, BTF3, BTF3L4, BTG1, BTG2, BTG2-DT, BTG3, BTG3-AS1, BTG4, BTK, BTLA,
BTN2A1, BTN2A2, BTN2A3P, BTN3A2, BTN3A3, BTNL12P, BTNL8, BTNL9, BTRC, BUB1, BUB1B, BUB3, BUD13, BUD13-DT, BUD23, BUD31, BX005266.1, BX284668.6, BX323046.1, BYSL, BZW1, BZW1-AS1, BZW2, C10orf143, C10orf67,
C10orf71, C10orf88, C10orf90, C10orf95-AS1, C11orf24, C11orf42, C11orf52, C11orf58, C11orf65, C11orf68, C11orf71, C11orf86, C11orf87, C11orf91, C11orf97, C11orf98, C12orf42, C12orf43, C12orf57, C12orf60, C12orf74, C12orf75, C12orf76, C14orf119, C14orf132,
C14orf180, C14orf39, C14orf93, C15orf40, C15orf61, C15orf62, C16orf46, C16orf54, C16orf86, C16orf89, C16orf95, C17orf100, C17orf114, C17orf58, C17orf67, C17orf75, C18orf32, C18orf54, C19orf12, C19orf25, C19orf33, C19orf38, C19orf44, C19orf47, C19orf48P,
C19orf53, C1D, C1GALT1, C1GALT1C1, C1orf105, C1orf122, C1orf159, C1orf162, C1orf167, C1orf174, C1orf185, C1orf21, C1orf21-DT, C1orf210, C1orf216, C1orf220, C1orf226, C1orf35, C1orf50, C1orf52, C1orf53, C1orf54, C1orf56, C1orf74, C1QBP,
C1QL4, C1QTNF1, C1QTNF6, C1R, C1RL, C1RL-AS1, C1S, C2, C20orf203, C20orf96, C21orf58, C21orf91, C21orf91-OT1, C22orf23, C22orf39, C22orf46P, C2CD2, C2CD2L, C2CD3, C2CD4A, C2CD5, C2orf15, C2orf42, C2orf68, C2orf69,
C2orf76, C2orf92, C3, C3orf36, C3orf38, C3orf49, C3orf52, C3orf62, C3orf80, C3orf85, C3orf86P, C3P1, C4BPA, C4BPB, C4orf17, C4orf33, C4orf36, C4orf46, C5, C5AR1, C5AR2, C5orf15, C5orf22, C5orf24, C5orf34,
C5orf47, C5orf52, C5orf63, C6orf120, C6orf136, C6orf47, C6orf52, C6orf58, C6orf62, C6orf89, C7orf25, C8A, C8B, C8G, C8orf33, C8orf44, C8orf48, C8orf76, C8orf82, C9, C9orf163, C9orf40, C9orf43, C9orf47, C9orf72,
C9orf78, C9orf85, CA10, CA11, CA12, CA13, CA2, CA5A, CA5B, CA5BP1, CA8, CA9, CAAP1, CAB39, CAB39L, CABCOCO1, CABIN1, CABLES1, CABLES2, CABP1, CABP1-DT, CABS1, CACFD1, CACHD1, CACNA1A,
CACNA1B, CACNA1D, CACNA1H, CACNA2D1, CACNA2D4, CACNB1, CACNB2, CACNB3, CACNB4, CACNG2, CACNG7, CACTIN, CACUL1, CACYBP, CAD, CADM1, CADM2, CADM4, CADPS, CADPS2, CAGE1, CALB1, CALB2, CALCA, CALCB,
CALCOCO1, CALCOCO2, CALCRL, CALD1, CALM1, CALM2, CALM3, CALR, CALR3, CALU, CALY, CAMK1D, CAMK2B, CAMK2D, CAMK2G, CAMK2N1, CAMK2N2, CAMK4, CAMKK1, CAMKK2, CAMKMT, CAMLG, CAMSAP1, CAMSAP2, CAMSAP3,
CAMTA1, CAMTA2, CAND1, CANT1, CANX, CAP1, CAP1P2, CAP2P1, CAPG, CAPN1, CAPN1-AS1, CAPN10, CAPN10-DT, CAPN12, CAPN13, CAPN14, CAPN15, CAPN2, CAPN5, CAPN7, CAPN8, CAPNS1, CAPRIN1, CAPRIN2, CAPS,
CAPS2, CAPSL, CAPSL-DT, CAPZA1, CAPZA2, CAPZB, CARD10, CARD14, CARD19, CARD8, CARD8-AS1, CARF, CARHSP1, CARHSP1-DT, CARM1, CARMIL1, CARMIL2, CARNMT1, CARS1, CARS2, CASC11, CASC2, CASC3, CASD1, CASK,
CASKIN1, CASKIN2, CASP1, CASP10, CASP14, CASP2, CASP3, CASP4, CASP6, CASP7, CASP8, CASP8AP2, CASP9, CASQ1, CAST, CASTOR1, CASTOR2, CASTOR3P, CASZ1, CAT, CATIP, CATIP-AS1, CATIP-AS2, CATSPER2P1, CATSPER4,
CATSPERB, CATSPERD, CATSPERE, CATSPERG, CAV1, CAVIN1, CAVIN2, CAVIN3, CBFA2T2, CBFA2T3, CBFB, CBL, CBLB, CBLL1, CBLL1-AS1, CBLN2, CBLN3, CBR3-AS1, CBR4, CBS, CBX1, CBX2, CBX3, CBX3P10, CBX3P2,
CBX4, CBX5, CBX6, CBX7, CBX8, CC2D1A, CC2D1B, CC2D2A, CC2D2B, CCAR1, CCAR2, CCBE1, CCDC102A, CCDC102B, CCDC106, CCDC107, CCDC110, CCDC112, CCDC116, CCDC117, CCDC12, CCDC121, CCDC122, CCDC124, CCDC125,
CCDC126, CCDC127, CCDC13, CCDC13-AS1, CCDC134, CCDC136, CCDC137, CCDC137P1, CCDC138, CCDC14, CCDC142, CCDC144A, CCDC144CP, CCDC146, CCDC149, CCDC15, CCDC150, CCDC154, CCDC157, CCDC159, CCDC162P, CCDC163, CCDC166, CCDC167, CCDC169,
CCDC169-SOHLH2, CCDC170, CCDC171, CCDC174, CCDC175, CCDC177, CCDC18, CCDC180, CCDC183, CCDC184, CCDC186, CCDC190, CCDC191, CCDC192, CCDC194, CCDC196, CCDC198, CCDC22, CCDC24, CCDC25, CCDC28A, CCDC28A-AS1, CCDC3, CCDC30, CCDC32,
CCDC33, CCDC34, CCDC38, CCDC39-AS1, CCDC40, CCDC42, CCDC43, CCDC47, CCDC50, CCDC51, CCDC57, CCDC59, CCDC6, CCDC61, CCDC62, CCDC66, CCDC69, CCDC7, CCDC71, CCDC71L, CCDC74A, CCDC77, CCDC82, CCDC83, CCDC85A,
CCDC85C, CCDC86, CCDC86-AS1, CCDC86P1, CCDC86P2, CCDC87, CCDC88A, CCDC88B, CCDC88C, CCDC88C-DT, CCDC9, CCDC90B, CCDC91, CCDC92, CCDC92B, CCDC93, CCDC97, CCDC9B, CCER1, CCHCR1, CCIN, CCKBR, CCL13, CCL15, CCL16,
CCL17, CCL20, CCL23, CCL27, CCL28, CCL3, CCL3-AS1, CCL3L3, CCL4, CCL4L2, CCL8, CCM2, CCN2, CCN5, CCNA2, CCNB1, CCNB1IP1, CCNB2, CCNB3, CCNC, CCND1, CCND2, CCND3, CCNDBP1, CCNE1,
CCNE2, CCNF, CCNG1, CCNG2, CCNH, CCNI, CCNI2, CCNJ, CCNJL, CCNK, CCNL1, CCNL2, CCNO, CCNO-DT, CCNP, CCNQ, CCNT1, CCNT2, CCNY, CCNYL1, CCNYL2, CCP110, CCPG1, CCR1, CCR10,
CCR4, CCR5, CCR6, CCR7, CCR8, CCS, CCSAP, CCSER1, CCSER2, CCT2, CCT3, CCT4, CCT5, CCT6A, CCT6B, CCT6P1, CCT6P3, CCT7, CCT8, CCT8P1, CCZ1, CCZ1B, CCZ1P1, CD101-AS1, CD109,
CD14, CD163L1, CD164, CD180, CD19, CD1D, CD200, CD22, CD226, CD248, CD27-AS1, CD274, CD276, CD28, CD2AP, CD2BP2, CD300A, CD300E, CD300LF, CD300LG, CD320, CD34, CD36, CD37, CD38,
CD4, CD40, CD44, CD44-DT, CD46, CD47, CD48, CD5, CD52, CD53, CD55, CD58, CD59, CD5L, CD6, CD63, CD63-AS1, CD68, CD69, CD70, CD72, CD74, CD79A, CD79B, CD80,
CD81, CD82, CD83, CD86, CD8A, CD9, CD96, CD99, CD99L2, CD99P1, CDADC1, CDAN1, CDC123, CDC14A, CDC14B, CDC16, CDC20, CDC20-DT, CDC20B, CDC23, CDC25A, CDC25B, CDC25C, CDC26, CDC27,
CDC34, CDC37, CDC37L1, CDC37L1-DT, CDC40, CDC42, CDC42BPA, CDC42BPG, CDC42EP1, CDC42EP3, CDC42EP4, CDC42EP5, CDC42P1, CDC42SE1, CDC42SE2, CDC45, CDC50A, CDC5L, CDC6, CDC7, CDC73, CDCA2, CDCA3, CDCA4, CDCA5,
CDCA7, CDCA7L, CDCA8, CDH1, CDH10, CDH12, CDH13-AS2, CDH17, CDH23, CDH24, CDH26, CDH3, CDH5, CDH6, CDHR1, CDHR2, CDHR3, CDIN1, CDIP1, CDIPT, CDIPTOSP, CDK1, CDK10, CDK11A, CDK11B,
CDK12, CDK13, CDK14, CDK15, CDK16, CDK17, CDK18, CDK19, CDK2, CDK20, CDK2AP1, CDK2AP2, CDK3, CDK4, CDK5, CDK5R1, CDK5R2, CDK5RAP1, CDK5RAP2, CDK5RAP3, CDK6, CDK6-AS1, CDK7, CDK8, CDK9,
CDKAL1, CDKL1, CDKL3, CDKL4, CDKN1A, CDKN1B, CDKN1C, CDKN2A, CDKN2AIP, CDKN2B, CDKN2B-AS1, CDKN2C, CDKN2D, CDKN3, CDNF, CDO1, CDON, CDPF1, CDR2, CDR2-DT, CDR2L, CDRT15P3, CDS1, CDS2, CDT1,
CDV3, CDX2, CDYL, CDYL-AS1, CDYL2, CEACAM1, CEACAM16-AS1, CEACAM7, CEBPA, CEBPA-DT, CEBPB, CEBPB-AS1, CEBPD, CEBPG, CEBPZ, CEBPZOS, CECR2, CECR3, CELA3A, CELF1, CELF2, CELF3, CELF4, CELF5, CELF6,
CELSR1, CELSR2, CELSR3, CEMIP, CEMIP2, CEMP1, CENATAC, CEND1, CENPA, CENPB, CENPBD1P, CENPC, CENPE, CENPF, CENPH, CENPI, CENPK, CENPL, CENPM, CENPN, CENPO, CENPP, CENPQ, CENPS, CENPS-CORT,
CENPT, CENPU, CENPV, CENPW, CENPX, CEP104, CEP112, CEP120, CEP126, CEP128, CEP131, CEP135, CEP152, CEP162, CEP164, CEP164P1, CEP170, CEP170B, CEP19, CEP192, CEP192P1, CEP20, CEP250, CEP290, CEP295,
CEP350, CEP41, CEP43, CEP44, CEP55, CEP57, CEP57L1, CEP63, CEP68, CEP70, CEP72, CEP76, CEP78, CEP83, CEP83-DT, CEP85, CEP85L, CEP89, CEP95, CEP97, CEPT1, CER1, CERCAM, CERKL, CEROX1,
CERS4, CERS5, CERS6, CERS6-AS1, CERT1, CES1, CES2, CES4A, CES5A, CETN2, CETN3, CETN3-AS1, CFAP100, CFAP119, CFAP126, CFAP141, CFAP144, CFAP184, CFAP184-OT1, CFAP20, CFAP206, CFAP20DC, CFAP20DC-AS1, CFAP210, CFAP221,
CFAP251, CFAP263, CFAP276, CFAP298, CFAP298-TCP10L, CFAP299, CFAP36, CFAP410, CFAP418, CFAP418-AS1, CFAP43, CFAP44, CFAP45, CFAP46, CFAP52, CFAP53, CFAP54, CFAP57, CFAP58, CFAP58-DT, CFAP61, CFAP65, CFAP65-AS1, CFAP68, CFAP69,
CFAP73, CFAP74, CFAP90, CFAP91, CFAP92, CFAP95, CFAP95-DT, CFAP96, CFAP97, CFAP99, CFB, CFD, CFDP1, CFHR4, CFL1, CFL1P1, CFL2, CFLAR, CFLAR-AS1, CFTR, CGAS, CGB1, CGB2, CGB7, CGGBP1,
CGN, CGREF1, CGRRF1, CHAC1, CHAC2, CHAD, CHAF1A, CHAMP1, CHCHD10, CHCHD2, CHCHD2P1, CHCHD3, CHCHD4, CHCHD5, CHCHD6, CHCHD7, CHCT1, CHD1, CHD1L, CHD2, CHD3, CHD4, CHD5, CHD6, CHD7,
CHD8, CHD9, CHD9NB, CHEK1, CHEK2, CHEK2P2, CHERP, CHFR, CHI3L2, CHIA, CHIC2, CHILL1, CHIT1, CHKA, CHKB, CHKB-CPT1B, CHKB-DT, CHL1, CHLSN, CHM, CHML, CHMP1A, CHMP1B, CHMP2A, CHMP2B,
CHMP3, CHMP4A, CHMP4B, CHMP4C, CHMP5, CHMP6, CHMP7, CHN2, CHORDC1, CHP1, CHPF, CHPF2, CHPT1, CHRAC1, CHRM1, CHRM1-AS1, CHRM3, CHRNA1, CHRNA2, CHRNA3, CHRNA5, CHRNA7, CHRNB1, CHRNB2, CHRNB4,
CHRND, CHRNE, CHROMR, CHST10, CHST11, CHST12, CHST13, CHST15, CHST6, CHST7, CHST8, CHST9, CHSY1, CHTF8, CHTOP, CHURC1, CHURC1-FNTB, CIAO1, CIAO2A, CIAO2B, CIAO3, CIAPIN1, CIB1, CIB2, CIB3,
CIB4, CIBAR1, CIBAR1-DT, CIC, CIDEB, CIDEC, CIDECP1, CIITA, CILK1, CILP, CIMAP1B, CIMAP3, CIMIP2C, CIMIP5, CIMIP6, CINP, CIP2A, CIPC, CIRBP, CIRBP-AS1, CIROP, CIRSR, CISD1, CISD2, CISD3,
CISH, CISTR, CIT, CITED1, CITED2, CITED4, CIZ1, CKAP2, CKAP2-DT, CKAP2L, CKAP2LP1, CKAP4, CKAP5, CKB, CKLF, CKLF-CMTM1, CKMT2-AS1, CKS1B, CKS2, CLASP1, CLASP2, CLASRP, CLBA1, CLCC1, CLCF1,
CLCN2, CLCN3, CLCN4, CLCN5, CLCN6, CLCN7, CLCNKB, CLDN1, CLDN10, CLDN11, CLDN12, CLDN14, CLDN14-AS1, CLDN16, CLDN19, CLDN2, CLDN22, CLDN23, CLDN25, CLDN4, CLDN6, CLDN7, CLDN8, CLDND1, CLDND1-AS1,
CLDND2, CLEC12B, CLEC16A, CLEC17A, CLEC1A, CLEC2B, CLEC2D, CLEC3B, CLEC4A, CLEC4D, CLEC7A, CLECL1P, CLGN, CLHC1, CLIC1, CLIC4, CLIC5, CLINT1, CLIP1, CLIP2, CLIP3, CLIP4, CLK1, CLK2, CLK3,
CLK4, CLMB, CLMN, CLN3, CLN5, CLN6, CLN8, CLNS1A, CLOCK, CLP1, CLPB, CLPP, CLPTM1, CLPTM1L, CLPX, CLSPN, CLSTN1, CLSTN2, CLSTN3, CLTA, CLTB, CLTC, CLTCL1, CLU, CLUH,
CLUHP3, CLUHP6, CLUL1, CLXN, CLYBL, CLYBL-AS1, CLYBL-AS2, CMAHP, CMC1, CMC2, CMC4, CMIP, CMPK1, CMPK2, CMTM3, CMTM4, CMTM6, CMTM7, CMTM8, CMTR1, CMTR2, CNBD2, CNBP, CNDP2, CNEP1R1,
CNGA1, CNGA4, CNGB1, CNIH1, CNIH2, CNIH3, CNIH4, CNKSR1, CNKSR2, CNKSR3, CNN1, CNN2, CNNM2, CNNM3, CNNM4, CNOT1, CNOT10, CNOT11, CNOT12, CNOT2, CNOT3, CNOT4, CNOT6, CNOT6L, CNOT7,
CNOT8, CNOT9, CNP, CNPPD1, CNPY1, CNPY2, CNPY3, CNPY4, CNR1, CNR2, CNRIP1, CNST, CNTD1, CNTFR, CNTLN, CNTN2, CNTN3, CNTN4, CNTNAP1, CNTNAP2, CNTNAP5, CNTNAP5-DT, CNTRL, COA1, COA3,
COA4, COA5, COA6, COA6-AS1, COA7, COA8, COASY, COBL, COBLL1, COCH, COG1, COG2, COG3, COG4, COG5, COG6, COG7, COG8, COIL, COL11A2P1, COL12A1, COL13A1, COL16A1, COL17A1, COL18A1-AS2,
COL19A1, COL1A1, COL20A1, COL21A1, COL22A1, COL23A1, COL27A1, COL2A1, COL3A1, COL4A1, COL4A2, COL4A3, COL4A5, COL4A6, COL5A1, COL6A1, COL6A4P1, COL8A2, COL9A1, COL9A2, COL9A3, COLCA1, COLEC11, COLGALT1, COLGALT2,
COMMD1, COMMD10, COMMD2, COMMD3, COMMD3-BMI1, COMMD4, COMMD5, COMMD6, COMMD7, COMMD8, COMMD9, COMT, COMTD1, COP1, COPA, COPB1, COPB2, COPB2-DT, COPE, COPG1, COPG2, COPRS, COPS2, COPS3, COPS4,
COPS5, COPS5P2, COPS6, COPS7A, COPS7B, COPS8, COPS8-DT, COPS9, COPZ1, COPZ2, COQ10A, COQ10B, COQ2, COQ3, COQ4, COQ5, COQ6, COQ7, COQ7-DT, COQ8A, COQ8B, COQ9, CORIN, CORO1A, CORO1B,
CORO1C, CORO2A, CORO2B, CORO6, CORO7, CORO7-PAM16, COTL1, COX10, COX10-DT, COX11, COX14, COX15, COX16, COX17, COX18, COX19, COX20, COX4I1, COX5A, COX5B, COX6A1, COX6B1, COX6C, COX6CP7, COX7A2,
COX7A2L, COX7B, COX7C, COX7CP3, COX8A, COX8C, COXFA4, COXFA4L2, COXFA4L3, CP, CPA3, CPAMD8, CPAP, CPB1, CPB2, CPB2-AS1, CPD, CPE, CPEB2, CPEB2-DT, CPEB3, CPEB4, CPED1, CPLANE1, CPLANE2,
CPLX1, CPLX2, CPLX3, CPM, CPN1, CPNE1, CPNE2, CPNE3, CPNE4, CPNE5, CPNE7, CPNE8, CPOX, CPPED1, CPQ, CPS1, CPS1-IT1, CPSF1, CPSF2, CPSF3, CPSF4, CPSF4L, CPSF6, CPSF7, CPT1A,
CPT1B, CPT2, CPVL, CPZ, CR1L, CR2, CRABP2, CRACD, CRACR2A, CRACR2B, CRADD, CRAMP1, CRAT, CRB1, CRB3, CRBN, CRCP, CREB1, CREB3, CREB3L1, CREB3L2, CREB3L2-AS1, CREB3L3, CREB3L4, CREB5,
CREBBP, CREBL2, CREBRF, CREBZF, CREG1, CREG2, CRELD1, CRELD2, CREM, CRH, CRHR1, CRIM1, CRIM1-DT, CRIP1, CRIP2, CRIP3, CRIPT, CRIPTO, CRISP3, CRISPLD1, CRK, CRKL, CRLF1, CRLF3, CRLS1,
CRMP1, CRNKL1, CROCC, CROCCP2, CROCCP3, CROT, CRP, CRTAM, CRTAP, CRTC1, CRTC2, CRTC3, CRTC3-AS1, CRX, CRY1, CRY2, CRYBA2, CRYBB1, CRYBB2, CRYBB2P1, CRYBG1, CRYBG2, CRYBG3, CRYGC, CRYGEP,
CRYGS, CRYL1, CRYM, CRYZ, CRYZL1, CRYZL2P-SEC16B, CS, CSAD, CSDE1, CSE1L, CSE1L-DT, CSF2RA, CSF2RB, CSF3, CSGALNACT1, CSGALNACT1-AS1, CSGALNACT2, CSGALNACT2-DT, CSH2, CSHL1, CSK, CSKMT, CSMD1, CSMD3, CSNK1A1,
CSNK1D, CSNK1E, CSNK1G1, CSNK1G2, CSNK1G3, CSNK2A1, CSNK2A2, CSNK2B, CSP2, CSPP1, CSRNP1, CSRNP2, CSRNP3, CSRP2, CST3, CST5, CST9, CST9LP2, CSTB, CSTF1, CSTF2, CSTF2T, CSTF3, CSTF3-DT, CSTPP1,
CT45A1, CT45A10, CT62, CT66, CT70, CT75, CTB-30L5.1, CTBP1, CTBP1-AS, CTBP1-DT, CTBP2, CTBS, CTC1, CTCF, CTDNEP1, CTDP1, CTDP1-DT, CTDSP1, CTDSP2, CTDSPL, CTDSPL2, CTH, CTHRC1, CTIF, CTNNA1,
CTNNA1-AS1, CTNNA3, CTNNB1, CTNNBIP1, CTNNBL1, CTNND1, CTNND2, CTNS, CTPS1, CTPS2, CTR9, CTSA, CTSB, CTSC, CTSD, CTSF, CTSH, CTSK, CTSL, CTSO, CTSS, CTSV, CTSZ, CTTN, CTTNBP2,
CTTNBP2NL, CTU1, CTU2, CTXN2, CUEDC1, CUEDC2, CUL1, CUL2, CUL3, CUL4A, CUL4B, CUL5, CUL7, CUL9, CUTA, CUTC, CUX1, CUX2, CWC15, CWC22, CWC25, CWC27, CWF19L1, CWF19L2, CX3CR1,
CXADR, CXCL12, CXCL17, CXCL2, CXCL6, CXCL8, CXCR3, CXCR4, CXCR5, CXorf38, CXorf58, CXorf65, CXorf66, CXXC1, CXXC4, CXXC5, CXXC5-AS1, CYB561, CYB561A3, CYB561D1, CYB561D2, CYB5A, CYB5B, CYB5D1, CYB5D2,
CYB5R1, CYB5R4, CYB5R5, CYBA, CYBC1, CYC1, CYCS, CYFIP1, CYFIP2, CYGB, CYLD, CYLD-AS1, CYMP-AS1, CYP17A1, CYP17A1-AS1, CYP1B1, CYP1B1-AS1, CYP20A1, CYP24A1, CYP27A1, CYP27B1, CYP27C1, CYP2AB1P, CYP2B7P, CYP2E1,
CYP2J2, CYP2R1, CYP2U1, CYP2U1-AS1, CYP39A1, CYP3A43, CYP3A5, CYP3A7, CYP46A1, CYP4A11, CYP4B1, CYP4F11, CYP4F12, CYP4F3, CYP4V2, CYP51A1, CYP51A1-AS1, CYP7A1, CYP8B1, CYREN, CYRIB, CYS1, CYSLTR1, CYSTM1, CYTH1,
CYTH2, CYTH3, CYTH4, CYTIP, CYTOR, CZIB, CZIB-DT, D21S2088E, DAAM1, DAB1, DAB1-AS1, DAB2, DAB2IP, DACH1, DACT1, DACT3, DACT3-AS1, DAD1, DAG1, DAGLA, DAGLB, DALRD3, DANCR, DAND5, DAO,
DAP, DAP3, DAPK2, DAPK3, DAPP1, DARS1, DARS1-AS1, DARS2, DAW1, DAXX, DAZAP1, DAZAP2, DBF4, DBF4B, DBI, DBIL5P, DBN1, DBNDD1, DBNL, DBP, DBR1, DBT, DCAF1, DCAF11, DCAF12,
DCAF13, DCAF15, DCAF16, DCAF17, DCAF4, DCAF5, DCAF6, DCAF7, DCAF8, DCAF8-DT, DCAKD, DCBLD2, DCC, DCDC1, DCDC2B, DCHS2, DCK, DCLK2, DCLK3, DCLRE1A, DCLRE1B, DCLRE1C, DCN, DCP1A, DCP1B,
DCP2, DCPH1, DCPS, DCT, DCTD, DCTN1, DCTN2, DCTN4, DCTN5, DCTN6, DCTN6-DT, DCTPP1, DCUN1D1, DCUN1D2, DCUN1D3, DCUN1D4, DCUN1D5, DCXR, DCXR-DT, DDA1, DDAH1, DDAH2, DDB1, DDB2, DDC,
DDHD1, DDHD1-DT, DDHD2, DDI2, DDIAS, DDIT3, DDIT4, DDIT4-AS1, DDN-AS1, DDOST, DDR1, DDRGK1, DDX1, DDX10, DDX11, DDX11-AS1, DDX11L10, DDX11L2, DDX11L5, DDX17, DDX18, DDX19A, DDX19A-DT, DDX19B, DDX20,
DDX21, DDX23, DDX24, DDX25, DDX27, DDX31, DDX39A, DDX39B, DDX39B-AS1, DDX3P2, DDX3X, DDX3Y, DDX4, DDX41, DDX42, DDX46, DDX47, DDX49, DDX5, DDX50, DDX51, DDX52, DDX54, DDX55, DDX56,
DDX59, DDX59-AS1, DDX6, DDX60, DEAF1, DECR1, DECR2, DEDD, DEDD2, DEF6, DEF8, DEFB123, DEGS1, DEK, DELE1, DEMA1, DENND10, DENND11, DENND1A, DENND1B, DENND1C, DENND2A, DENND2B, DENND2C, DENND2D,
DENND3, DENND3-AS1, DENND4A, DENND4B, DENND4C, DENND5A, DENND5B, DENND5B-AS1, DENND6A, DENND6A-DT, DENND6B, DENR, DEPDC1, DEPDC1B, DEPDC4, DEPDC5, DEPP1, DEPTOR, DERA, DERL1, DERL2, DESI1, DESI2, DET1, DEXI,
DFFA, DFFB, DGAT1, DGAT2, DGAT2-DT, DGCR2, DGCR6L, DGCR8, DGKA, DGKD, DGKE, DGKG, DGKH, DGKK, DGKZ, DGLUCY, DGUOK, DGUOK-AS1, DHCR24, DHCR7, DHCR7-DT, DHDDS, DHDH, DHFR, DHFR2,
DHH-AS1, DHODH, DHPS, DHRS1, DHRS12, DHRS13, DHRS2, DHRS3, DHRS4, DHRS4-AS1, DHRS4L1, DHRS4L2, DHRS7, DHRS7B, DHRS9, DHTKD1, DHX15, DHX16, DHX29, DHX30, DHX32, DHX33, DHX34, DHX35, DHX36,
DHX37, DHX38, DHX40, DHX57, DHX58, DHX8, DHX9, DIABLO, DIAPH1, DIAPH1-AS1, DIAPH2, DIAPH3, DICER1, DICER1-AS1, DIDO1, DIMT1, DIO1, DIP2A, DIP2B, DIP2C, DIP2C-AS1, DIP2C-AS2, DIPK1A, DIPK1B, DIPK2A,
DIRAS2, DIRAS3, DIRC3, DIS3, DIS3L, DIS3L-AS1, DIS3L2, DISC1, DISP1, DISP2, DISP3, DIXDC1, DKC1, DKK1, DKKL1, DLAT, DLC1, DLD, DLEC1, DLEU2, DLG1, DLG2, DLG3, DLG4, DLG5,
DLGAP1, DLGAP4, DLGAP4-AS1, DLGAP5, DLL1, DLL4, DLST, DLX1, DLX2, DLX2-DT, DLX3, DLX4, DLX5, DLX6, DMAC2, DMAC2L, DMAP1, DMBT1L1, DMC1, DMD, DMGDH, DMKN, DMPK, DMRT1, DMRT2,
DMRTA1, DMTF1, DMTF1-AS1, DMTN, DMWD, DMXL1, DMXL2, DNA2, DNAAF1, DNAAF10, DNAAF11, DNAAF19, DNAAF2, DNAAF3, DNAAF4, DNAAF4-CCPG1, DNAAF5, DNAAF6, DNAAF8, DNAAF9, DNAH1, DNAH10, DNAH11, DNAH14, DNAH2,
DNAH5, DNAH6, DNAH7, DNAH8, DNAI1, DNAI3, DNAI4, DNAI7, DNAJA1, DNAJA2, DNAJA2-DT, DNAJA3, DNAJA4-DT, DNAJB1, DNAJB11, DNAJB12, DNAJB13, DNAJB14, DNAJB2, DNAJB4, DNAJB5, DNAJB5-DT, DNAJB6, DNAJB9, DNAJC1,
DNAJC10, DNAJC11, DNAJC12, DNAJC13, DNAJC14, DNAJC15, DNAJC16, DNAJC17, DNAJC18, DNAJC19, DNAJC2, DNAJC21, DNAJC24, DNAJC25, DNAJC25-GNG10, DNAJC27, DNAJC27-AS1, DNAJC28, DNAJC3, DNAJC3-DT, DNAJC30, DNAJC4, DNAJC5, DNAJC5G, DNAJC6,
DNAJC7, DNAJC8, DNAJC9, DNAJC9-AS1, DNAL1, DNAL4, DNALI1, DNASE1, DNASE1L1, DNASE1L3, DNASE2, DNER, DNLZ, DNM1, DNM1L, DNM1P46, DNM2, DNMBP, DNMT1, DNMT3A, DNMT3B, DNPEP, DNPEP-AS1, DNPH1, DNTTIP1,
DNTTIP2, DOC2A, DOC2B, DOCK1, DOCK10, DOCK11, DOCK11P1, DOCK2, DOCK3, DOCK4, DOCK5, DOCK6, DOCK7, DOCK7-DT, DOCK8, DOCK9, DOHH, DOK1, DOK3, DOK4, DOK6, DOLK, DOLPP1, DONSON, DOP1A,
DOP1B, DORIP1, DOT1L, DOT1L-AS1, DPAGT1, DPCD, DPEP1, DPEP2, DPEP2NB, DPF1, DPF2, DPF3, DPH1, DPH2, DPH3, DPH5, DPH5-DT, DPH6, DPH6-DT, DPH7, DPM1, DPM2, DPM3, DPP3, DPP4,
DPP6, DPP7, DPP8, DPP9, DPPA3P7, DPPA4, DPRXP3, DPRXP4, DPY19L1, DPY19L2P2, DPY19L3, DPY19L3-DT, DPY19L4, DPY30, DPYD, DPYSL2, DPYSL3, DPYSL4, DPYSL5, DR1, DRAM1, DRAM2, DRAP1, DRAXIN, DRC1,
DRC10, DRC11, DRC12, DRC2, DRC3, DRC4, DRC7, DRC8, DRC9, DRD1, DRD2, DRD3, DRG1, DRG2, DROSHA, DSCAML1, DSCC1, DSCR9, DSE, DSEL-AS1, DSG1-AS1, DSN1, DSP, DSP-AS1, DST,
DSTN, DSTYK, DTD1, DTD2, DTL, DTNA, DTNB, DTNBP1, DTWD1, DTWD2, DTX1, DTX2, DTX3, DTX3L, DTX4, DTYMK, DUBR, DUS1L, DUS2, DUS3L, DUS4L, DUSP1, DUSP10, DUSP11, DUSP12,
DUSP13B, DUSP14, DUSP16, DUSP18, DUSP19, DUSP2, DUSP22, DUSP23, DUSP26, DUSP28, DUSP3, DUSP4, DUSP5, DUSP6, DUSP7, DUSP8, DUSP9, DUT, DUT-AS1, DVL1, DVL2, DVL3, DXO, DYM, DYM-AS1,
DYNC1H1, DYNC1I1, DYNC1I2, DYNC1LI1, DYNC1LI2, DYNC1LI2-DT, DYNC2H1, DYNC2I1, DYNC2I2, DYNC2LI1, DYNLL1, DYNLL2, DYNLL2-DT, DYNLRB1, DYNLRB2, DYNLT1, DYNLT2, DYNLT2B, DYNLT3, DYNLT4, DYRK1A, DYRK1B, DYRK2, DYRK3, DYRK3-AS1,
DYRK4, DYSF, DZANK1, DZIP1, DZIP1L, DZIP3, E2F1, E2F2, E2F3, E2F4, E2F5, E2F6, E2F7, E2F8, E4F1, EAF1, EAF2, EAPP, EARS2, EBAG9, EBF1, EBF2, EBF4, EBI3, EBLN3P,
EBNA1BP2, EBP, EBPL, ECD, ECE1, ECE1-AS1, ECE2, ECH1, ECHDC1, ECHDC2, ECI1, ECI2, ECI2-DT, ECM1, ECM2, ECPAS, ECSIT, ECT2, EDAR, EDC3, EDC4, EDEM1, EDEM2, EDEM3, EDF1,
EDN1, EDN2, EDRF1, EDRF1-AS1, EDRF1-DT, EEA1, EED, EEF1A1, EEF1A1P23, EEF1A1P36, EEF1A1P4, EEF1A1P45, EEF1A2, EEF1AKMT1, EEF1AKMT2, EEF1AKMT3, EEF1B2, EEF1D, EEF1DP1, EEF1E1, EEF1G, EEF2, EEF2K, EEF2KMT, EEFSEC,
EEIG1, EEIG2, EEPD1, EFCAB10, EFCAB11, EFCAB12, EFCAB13, EFCAB14, EFCAB5, EFCAB6, EFCAB6-DT, EFCAB7, EFEMP1, EFEMP2, EFHB, EFHC1, EFHD1, EFL1, EFNA1, EFNA3, EFNA4, EFNA4-EFNA3, EFNA5, EFR3A, EFR3B,
EFS, EFTUD2, EGFL8, EGFLAM, EGFR, EGFR-AS1, EGLN1, EGLN2, EGLN3, EGOT, EGR1, EGR2, EGR3, EGR4, EHBP1, EHBP1-AS1, EHBP1L1, EHD1, EHD2, EHD3, EHD4, EHF, EHHADH, EHMT1, EHMT2,
EI24, EID1, EID2, EID2B, EIF1, EIF1AD, EIF1AX, EIF1AY, EIF1B, EIF2A, EIF2AK1, EIF2AK2, EIF2AK3, EIF2AK3-DT, EIF2AK4, EIF2AP2, EIF2AP3, EIF2B1, EIF2B2, EIF2B3, EIF2B4, EIF2B5, EIF2D, EIF2S1, EIF2S2,
EIF2S3, EIF3A, EIF3B, EIF3D, EIF3E, EIF3EP3, EIF3F, EIF3G, EIF3H, EIF3I, EIF3J, EIF3J-DT, EIF3K, EIF3L, EIF3M, EIF4A1, EIF4A1P7, EIF4A2, EIF4A3, EIF4B, EIF4E, EIF4E1B, EIF4E2, EIF4E3, EIF4EBP2,
EIF4EBP3, EIF4ENIF1, EIF4G1, EIF4G2, EIF4G3, EIF4H, EIF5, EIF5A, EIF5A2, EIF5B, EIF6, EIPR1, ELAC1, ELAC2, ELANE, ELAPOR1, ELAPOR2, ELAVL1, ELAVL2, ELAVL3, ELF1, ELF2, ELF3, ELFN1, ELK2AP,
ELK3, ELK4, ELL, ELL2, ELL3, ELMO1, ELMO1-AS1, ELMO2, ELMO3, ELMOD2, ELMOD3, ELN, ELN-AS1, ELOA, ELOA-AS1, ELOA2, ELOB, ELOC, ELOF1, ELOVL1, ELOVL2, ELOVL2-AS1, ELOVL3, ELOVL4, ELOVL5,
ELOVL6, ELOVL7, ELP1, ELP2, ELP3, ELP4, ELP5, ELP6, ELSPBP1, EMB, EMC1, EMC1-AS1, EMC10, EMC3, EMC4, EMC6, EMC7, EMC8, EMC9, EMCN, EMD, EME1, EMG1, EMG1-1, EMID1,
EMILIN2, EMILIN3, EML1, EML2, EML2-AS1, EML3, EML4, EML4-AS1, EML6, EMP1, EMP2, EMP3, EMSY, EMSY-DT, EMX1, EMX2, EMX2OS, EN1, EN2, EN2-DT, ENAH, ENAM, ENC1, ENDOG, ENDOV,
ENGASE, ENHO, ENKD1, ENKUR, ENO1, ENO1-AS1, ENO3, ENO4, ENOPH1, ENOX1, ENOX2, ENPP1, ENPP2, ENPP3, ENPP4, ENPP7P14, ENSA, ENSG00000004866, ENSG00000064489, ENSG00000093100, ENSG00000100101, ENSG00000105793, ENSG00000105889, ENSG00000111671, ENSG00000111780,
ENSG00000111850, ENSG00000114374, ENSG00000115239, ENSG00000116652, ENSG00000116957, ENSG00000118976, ENSG00000118990, ENSG00000119812, ENSG00000120341, ENSG00000120709, ENSG00000122043, ENSG00000124224, ENSG00000124593, ENSG00000125695, ENSG00000126861, ENSG00000130703, ENSG00000132204, ENSG00000132832, ENSG00000133961, ENSG00000137843, ENSG00000139323, ENSG00000140650, ENSG00000141858, ENSG00000141979, ENSG00000142539,
ENSG00000144455, ENSG00000144785, ENSG00000145075, ENSG00000145391, ENSG00000145979, ENSG00000146147, ENSG00000148362, ENSG00000149557, ENSG00000150076, ENSG00000150526, ENSG00000151067, ENSG00000151327, ENSG00000152926, ENSG00000154874, ENSG00000156273, ENSG00000157306, ENSG00000158169, ENSG00000158747, ENSG00000159216, ENSG00000159239, ENSG00000159247, ENSG00000162840, ENSG00000163156, ENSG00000163602, ENSG00000164053,
ENSG00000164616, ENSG00000165121, ENSG00000166272, ENSG00000166848, ENSG00000166984, ENSG00000167774, ENSG00000167807, ENSG00000168852, ENSG00000169093, ENSG00000170919, ENSG00000171570, ENSG00000172014, ENSG00000173366, ENSG00000174840, ENSG00000175170, ENSG00000176124, ENSG00000176654, ENSG00000176700, ENSG00000176882, ENSG00000176912, ENSG00000177173, ENSG00000177337, ENSG00000177418, ENSG00000177738, ENSG00000178636,
ENSG00000178734, ENSG00000178882, ENSG00000179038, ENSG00000179082, ENSG00000179101, ENSG00000179141, ENSG00000179362, ENSG00000179420, ENSG00000179997, ENSG00000180071, ENSG00000180189, ENSG00000180385, ENSG00000180389, ENSG00000180581, ENSG00000181135, ENSG00000181222, ENSG00000181741, ENSG00000182057, ENSG00000182109, ENSG00000182621, ENSG00000183308, ENSG00000183514, ENSG00000183586, ENSG00000183674, ENSG00000184220
